microRNA set: LINC00654
Species: Homo sapiens
Database: miEAA, NPInter mature

microRNAs (8):
- hsa-miR-134-5p
- hsa-miR-140-3p
- hsa-miR-218-1-3p
- hsa-miR-3118
- hsa-miR-409-5p
- hsa-miR-455-3p
- hsa-miR-4644
- hsa-miR-488-3p
